Organism: Homo sapiens
Source: Gene Ontology annotations
Aspect: cellular component
Evidence codes: IEA electronic annotation

Genes annotated directly (2):
- SLC6A4 (solute carrier family 6 member 4): is active in, IEA
- HTR1B (5-hydroxytryptamine receptor 1B): is active in, IEA

GO term: serotonergic synapse
A synapse that uses serotonin as a neurotransmitter.
Identifier: GO:0099154
Parent terms: is a synapse
